Gene list: Human papillomavirus E2 (gene: E2)
Species: Homo sapiens
Database: Enrichr library Virus-Host PPI P-HIPSTer 2020
Set type: human proteins that interact, or are predicted to interact, with a virus or viral protein
Resource: http://phipster.org/

Genes (47):
BAG3, LRRK2, DIAPH1, NUCLEOLIN, WASF1, GRB2, HSP90AB1, STAT1, BRDT, FN1, ELAVL1, STAT3, HSP90AA1, CD8A, HNRNPA0, PABPC1, FMNL1, ATM, CSNK2A1, PFAS, SYNCRIP, APP, CDK2, GSK3B, HNRNPA1,
TRIB3, ARHGEF4, PTBP3, EEF1D, HNRNPA3, B2M, RPS20, EZR, HNRNPR, LILRB1, HNRNPA2B1, PTBP1, YLPM1, FASLG, EVL, SRSF3, CTNNB1, BRCA1, VARS1, AP2A1, SRPK2, SRC
